# GOBP_REGULATION_OF_CYTOCHROME_C_OXIDASE_ACTIVITY

Organism: Mus musculus
Source: MSigDB 2026.2.Mm, GO biological process

regulation of cytochrome-c oxidase activity

Members (8):
- Alox5 (arachidonate 5-lipoxygenase)
- Atp7a (ATPase, copper transporting, alpha polypeptide)
- Coa8 (cytochrome c oxidase assembly factor 8)
- Myo5a (myosin VA)
- Phb2 (prohibitin 2)
- Sco1 (SCO1 cytochrome c oxidase assembly protein)
- Sphk2 (sphingosine kinase 2)
- Taco1 (translational activator of mitochondrially encoded cytochrome c oxidase I)

Exact source: GO:1904959
